# nucleoside phosphate metabolic process (GO:0006753)

Organism: Homo sapiens
Source: miEAA, GO Annotations indirect mature

microRNAs (23):
hsa-miR-877-3p, hsa-miR-4433b-5p, hsa-miR-1237-3p, hsa-miR-1250-3p, hsa-miR-1224-3p, hsa-miR-6515-3p, hsa-miR-6769b-3p, hsa-miR-4279, hsa-miR-1281, hsa-miR-3183, hsa-miR-218-5p, hsa-miR-7977, hsa-miR-1248, hsa-miR-4723-3p, hsa-miR-153-5p, hsa-miR-1236-3p, hsa-miR-34a-5p, hsa-miR-660-3p, hsa-let-7a-5p, hsa-miR-5193, hsa-miR-4286, hsa-miR-6868-3p, hsa-miR-7111-3p
